ZNF672 (zinc finger protein 672)
Homo sapiens, ChEA3 tissue library, adipose

Content: genes co-expressed with the factor in samples of this tissue

Co-expressed genes (300):
DDX49, ADRM1, OGFR, ZNF787, NR2F6, JMJD4, ABHD8, ESRRA, MCRIP2, HPS6, FRMD8, SCO2, SELENOO, PEX10, C8orf82, ZBTB42, SLC25A1, LRRC47, RAB40C, TSSC4, ISOC2, PWWP2B, ENDOG, ARMC6, ECSIT,
ANKRD9, SARS2, EXOSC4, RPUSD1, BORCS6, TAF6L, VPS37D, APRT, RAC3, TPGS1, NECAB3, ADISSP, FPGS, CDC34, NCLN, ACADS, PIAS4, ZNHIT2, PYCR3, ALG12, CCDC85B, MBD3, SCAP, TTLL12, COPE,
RRP9, POLD2, ATG4D, GAMT, UFSP1, ZNF837, SLC25A11, FASTKD4, DDX28, HACL2, TST, MPST, MON1A, SLC66A2, CYC1, CIAO3, COMMD5, SLC66A1, RPS2P32, MRPS16, SCAND1, SPHK2, MTFP1, DNAJA3, PCYT2,
DOLK, ANTKMT, LSM4, COX10, RNF40, SMPD2, VPS18, BSG, BCAT2, MRPS12, TWF2, TIGD5, FBXO46, GCAT, TBL3, ABHD14A, PSMD3, DOLPP1, MRPL28, ZMAT5, ADCK5, ACOT8, SIL1, SLC39A3, MRPS18A,
ANKRD24, NUDT16L1, RCC1L, RPUSD2, STK32C, STK11, TIMM13, RP11-573D15.1, LYPLA2, MRPL4, SAC3D1, SLC2A6, ABHD16B, DNAJC5, PAOX, LRRC41, TIMM22, ALDOA, FAAP100, SNAP47, IRF2BP1, DUS3L, SLC61A1, FBXW5, UQCC4,
B3GALT6, POMGNT1, ACY1, TRAP1, DEAF1, KCNK7, DHX30, MRM1, ANKRD13B, MKNK2, IZUMO4, IMPDH1, UQCRFS1P1, GUCD1, MLF2, MRPL37, NDUFV1, TLCD1, TALDO1, CHLSN, ECE2, YARS2, BBLN, MRM3, DGCR6L,
RPP25L, MACROD1, RP11-234B24.6, KLHL25, TIMM44, PDF, SNPH, FASTK, THAP11, JMJD7, POLRMT, PTGES2, URGCP, CLUH, MED26, TARBP2, C1QBP, COA4, PTDSS2, TSEN34, ZNF771, FBXL15, SAMD1, BOP1, CLPB,
ENTR1, TMEM223, POR, C1orf53, MVK, SBF1, HYAL3, NOSIP, COA3, MIIP, PIN1, DPH2, BRMS1, APEH, PLCD1, MPC2, AARS2, B3GAT3, PARS2, ZNF524, ALKBH1, EIPR1, LONP1, GNB1L, ALAS1,
MARS2, CTU1, THAP4, TUBB6, HMOX2, PSMC4, KIAA2013, CCDC71, PANK4, SLX9, OXLD1, CDK5, MAPK12, PGAP6, FLYWCH2, FAHD1, TSFM, NRL, RRP1, POP7, DCXR, VPS25, ASPSCR1, MRPS34, RP5-994D16.12,
SLC27A4, ABCB8, UBTD1, CASTOR1, NUDT8, MRPS26, DVL1, NOC2L, FASTKD5, HACD1, PLEKHJ1, PSMG3, DPP3, OAZ1, LGALS12, COQ9, YIPF2, LARS2, TIMM8B, SNTA1, TUFM, PGP, NSDHL, FNDC4, PEX6,
EBP, TMEM177, YIF1A, NDUFB11, CIAPIN1, PHB1, AKT1, ACSF2, GPER1, GJD3, AC007325.4, TMEM101, GYS1, FCRLB, TIMM17B, PINX1, SMG5, STX10, PUF60, TBCC, TMEM161A, DNAJC11, RHBDD3, TMX2, CYB561D2,
AC129492.1, PPP2R1A, ERI3, ST6GALNAC4, FARSA, TMEM129, TUSC1, NR1H3, CPTP, THEM6, ZNHIT1, MRPL57, ATAD3A, TMED1, CTC-260F20.3, MRPL44, QRICH2, RPS19BP1, PITRM1, PRADC1, LETM1, YIF1B, SHBG, MPV17L2, TMEM53
